# HCK

Organism: Homo sapiens
Source: Harmonizome dataset Pathway Commons Protein-Protein Interactions
Set type: interacting protein
Association: protein-protein associations from low-throughput or high-throughput protein-protein interaction data
Measurement: association by data aggregation

HCK proto-oncogene, Src family tyrosine kinase. The protein encoded by this gene is a member of the Src family of tyrosine kinases. This protein is primarily hemopoietic, particularly in cells of the myeloid and B-lymphoid lineages. It may help couple the Fc receptor to the activation of the respiratory burst. In addition, it may play a role in neutrophil migration and in the degranulation of neutrophils. Multiple isoforms with different subcellular distributions are produced due to both alternative splicing and the use of alternative translation initiation codons, including a non-AUG (CUG) codon. [provided by RefSeq, Feb 2010] (NCBI Entrez Gene Database, 3055)

Genes (342):
AAK1, ABI1, ABL1, ABL2, ACOX3, ACTB, ACTN4, ACVR1, ACVR1B, ACVR2B, ADAM15, ADAM22, ADAM28, ADCK1, ADK, AFDN, AFF4, AGK, AHRR, AKT1, ALDOA, ALOX5, ALPK3, ANAPC5, ANAPC7,
ANP32A, ANXA2, AP2A1, AP2B1, AP2M1, APP, AR, ARAF, ARRB1, ASAP1, ATAD3B, ATF2, ATM, ATP5F1A, ATP5F1B, ATP5F1C, ATR, AURKA, AURKB, AZI2, BCAR1, BCR, BLK, BMP2K, BMPR1A,
BRAF, BRD3, BRD4, BTK, C2CD5, CAD, CAMK2A, CAMK2B, CAMK2D, CAMK2G, CAMKK2, CBL, CBLB, CCNH, CCR3, CD247, CD2AP, CD3G, CDC42BPA, CDK1, CDK12, CDK13, CDK2, CDK3, CDK5,
CDK7, CDK9, CHST15, CLK1, COQ8A, CREBBP, CRIPTO, CRKL, CSF2RB, CSF3R, CSK, CSNK1A1, CSNK1A1L, CSNK1D, CSNK1E, CSNK1G1, CSNK1G2, CSNK1G3, CSNK2A1, CSNK2A2, CSNK2B, DAPP1, DCK, DCTPP1, DDR1,
DIAPH1, DNM2, DOCK2, DOK1, DOK2, DYRK1A, EFNA1, EFNB1, EFNB2, EFNB3, EGF, EGFR, EIF2AK1, EIF2AK4, EIF3J, ELMO1, EPHA1, EPHA2, EPHA3, EPHA4, EPHA5, EPHA7, EPHB1, EPHB2, EPHB3,
EPHB4, ERBB3, EVL, FASLG, FCGR1A, FCGR2A, FCGR3A, FER, FES, FGFR1, FGR, FHL2, FLT1, FOS, FRYL, FYN, G3BP1, GAB1, GAB2, GAK, GAPVD1, GFPT1, GNAI1, GNAI2, GNAI3,
GNAO1, GNAZ, GP6, GPC1, GRAMD1A, GRB2, GSK3A, GSK3B, HCLS1, HIPK1, HNRNPK, HNRNPU, HRNR, HSP90AA1, HSP90AB1, IGF1R, IGHG1, IGHG2, IGHG3, IGHG4, IGKC, IGKV1-5, IGKV4-1, IGLC1, IGLC2,
IGLC3, IGLC6, IKBKE, IL6ST, INPP5D, INPPL1, INSR, IRF2BPL, ITK, JAK1, JAK2, JUN, KHDRBS1, KIT, KLRG1, LAT, LAT2, LCP2, LIMK1, LIMK2, LSM14A, LYN, MAP2K2, MAP3K11, MAP3K2,
MAP3K3, MAP3K4, MAP4K2, MAP4K5, MAPK1, MAPK10, MAPK11, MAPK14, MAPK15, MAPK3, MAPK6, MAPK8, MAPK9, MARK1, MARK2, MARK3, MARK4, MED28, MELK, MET, MLLT1, MNAT1, MTOR, NCK2, NEK11,
NEK9, NGEF, NLK, NQO2, NTRK1, NUCLEOLIN, PAK2, PAK4, PDCD6IP, PDE4A, PDGFB, PDGFRB, PDHA1, PDPK1, PECAM1, PHKG2, PIK3C2A, PIK3CA, PIK3CB, PIK3R1, PIK3R2, PIP4K2C, PKMYT1, PKN1, PKN3,
PLA2G4A, PLAUR, PLCG1, PLCG2, PLK1, PLK4, PRKAA1, PRKAB1, PRKAB2, PRKCA, PRKCB, PRKCD, PRKCG, PRKCQ, PRKD2, PRKDC, PTK2, PTK2B, PTPN11, PTPN13, PTPN18, PTPN6, PXN, RAPGEF1, RASA1,
RASA3, RIPK2, ROCK2, RPL10, RPS6KA1, RPS6KA2, RPS6KA3, RPS6KA4, RPS6KA6, RUFY1, S1PR1, SACK1A, SEC16A, SF3B3, SGK1, SH3BP1, SH3KBP1, SHC1, SIK2, SIK3, SKAP2, SLA, SLK, SNCA, SOS1,
SPEG, SPHK1, SPRR2A, SRC, SRRM2, SSB, STAT3, STAT5B, STK16, SYK, TANK, TAOK1, TAOK3, TBK1, TBKBP1, TEC, TESK2, TGFBR1, TMEM94, TMX1, TNFRSF14, TNIK, TNK1, TNK2, TRIM28,
TRPV4, TRPV6, TSG101, TTN, TUBA1B, TYK2, UBC, ULK3, UNC119, VAV1, VAV2, WAS, WDCP, WEE1, WIPF1, WNT2, YES1

Link: http://www.ncbi.nlm.nih.gov/gene/3055
